# CCDC92

Organism: Homo sapiens
Source: miEAA, NPInter mature

microRNAs (16):
hsa-miR-1185-5p, hsa-miR-134-5p, hsa-miR-142-3p, hsa-miR-147a, hsa-miR-183-3p, hsa-miR-199a-3p, hsa-miR-199b-3p, hsa-miR-222-3p, hsa-miR-3118, hsa-miR-3129-5p, hsa-miR-4302, hsa-miR-580-3p, hsa-miR-644a, hsa-miR-890, hsa-miR-892a, hsa-miR-943
